Organism: Xenopus laevis
Source: Gene Ontology annotations
Aspect: molecular function
Further genes annotated only to more specific terms: 577
Evidence codes: IEA electronic annotation; ISS sequence or structural similarity

Genes annotated directly (2):
- lgr5.L (leucine-rich repeat containing G protein-coupled receptor 5 L homeolog): enables, ISS
- lgr4.S (leucine-rich repeat containing G protein-coupled receptor 4 S homeolog): enables, ISS

Genes annotated directly: enables, IEA (118):
- pth1r.S (parathyroid hormone 1 receptor S homeolog)
- fzd2.L (frizzled class receptor 2 L homeolog)
- glrb.S (glycine receptor beta S homeolog)
- tlr1.L (toll-like receptor 1 L homeolog)
- fzd8.S (frizzled class receptor 8 S homeolog)
- chrnb3.S (cholinergic receptor, nicotinic beta 3 S homeolog)
- sctr.L (secretin receptor L homeolog)
- pth2r.S (parathyroid hormone 2 receptor S homeolog)
- glra2.L (glycine receptor alpha 2 L homeolog)
- glrb.L (glycine receptor beta L homeolog)
- gcgr.L (glucagon receptor L homeolog)
- tnfrsf14.L (TNF receptor superfamily member 14 L homeolog)
- celsr3.S (cadherin EGF LAG seven-pass G-type receptor 3 S homeolog)
- chrnd.L (cholinergic receptor, nicotinic delta L homeolog)
- adgrf1.L (adhesion G protein-coupled receptor F1 L homeolog)
- calcr.L (calcitonin receptor L homeolog)
- plxnb2.L (plexin B2 L homeolog)
- adgra3.L (adhesion G protein-coupled receptor A3 L homeolog)
- adgrl4.S (adhesion G protein-coupled receptor L4 S homeolog)
- cd3g.S (CD3g molecule S homeolog)
- gabrb1.L (gamma-aminobutyric acid (GABA) A receptor, beta 1 L homeolog)
- gabrb2.L (gamma-aminobutyric acid type A receptor beta2 subunit L homeolog)
- tlr6.L (toll like receptor 6 L homeolog)
- gpr155.S (G protein-coupled receptor 155 S homeolog)
- gpr143.L (G protein-coupled receptor 143 L homeolog)
- chrng.L (cholinergic receptor, nicotinic gamma L homeolog)
- smo.L (smoothened, frizzled class receptor L homeolog)
- glp2r.L (glucagon-like peptide 2 receptor L homeolog)
- adgrf1.S (adhesion G protein-coupled receptor F1 S homeolog)
- adgra2.L (adhesion G protein-coupled receptor A2 L homeolog)
- fzd10.S (frizzled class receptor 10 S homeolog)
- cd247.L (CD247 molecule L homeolog)
- fzd1.L (frizzled class receptor 1 L homeolog)
- vipr1.S (vasoactive intestinal peptide receptor 1 S homeolog)
- chrna7.L (cholinergic receptor, nicotinic alpha 7 L homeolog)
- gabrr2.S (gamma-aminobutyric acid (GABA) A receptor, rho 2 S homeolog)
- gabrb3.S (gamma-aminobutyric acid (GABA) A receptor, beta 3 S homeolog)
- adgrl1.L (adhesion G protein-coupled receptor L1 L homeolog)
- ryk.S (receptor like tyrosine kinase S homeolog)
- chrnb2.S (cholinergic receptor nicotinic beta 2 subunit S homeolog)
- adgrl4.L (adhesion G protein-coupled receptor L4 L homeolog)
- egfr.S (epidermal growth factor receptor S homeolog)
- glra3.L (glycine receptor alpha 3 L homeolog)
- gabra5.L (gamma-aminobutyric acid (GABA) A receptor, alpha 5 L homeolog)
- chrna2.S (cholinergic receptor, nicotinic alpha 2 S homeolog)
- plxna2.L (plexin A2 L homeolog)
- plxna2.S (plexin A2 S homeolog)
- chrna1.2.L (cholinergic receptor, nicotinic, alpha 1 (muscle), gene 2 L homeolog)
- plxnb2.S (plexin B2 S homeolog)
- chrna1.S (cholinergic receptor, nicotinic alpha 1 S homeolog)
- fzd9.L (frizzled class receptor 9 L homeolog)
- fzd7.L (frizzled class receptor 7 L homeolog)
- cd247.S (CD247 molecule S homeolog)
- fzd3.L (frizzled class receptor 3 L homeolog)
- gabra2.L (gamma-aminobutyric acid (GABA) A receptor, apha 2 L homeolog)
- vipr1.L (vasoactive intestinal peptide receptor 1 L homeolog)
- tnfrsf10b.L (tumor necrosis factor receptor superfamily member 10b L homeolog)
- htr3b.L (5-hydroxytryptamine (serotonin) receptor 3B, ionotropic L homeolog)
- fzd7.S (frizzled class receptor 7 S homeolog)
- egfr.L (epidermal growth factor receptor L homeolog)
- chrnb1.L (cholinergic receptor, nicotinic beta 1 L homeolog)
- crhr2.S (corticotropin releasing hormone receptor 2 S homeolog)
- fzd6.L (frizzled class receptor 6 L homeolog)
- tlr5.L (toll like receptor 5 L homeolog)
- gabra2.S (gamma-aminobutyric acid (GABA) A receptor, apha 2 S homeolog)
- fzd8.L (frizzled class receptor 8 L homeolog)
- tnfrsf10b.S (tumor necrosis factor receptor superfamily member 10b S homeolog)
- crhr2.L (corticotropin releasing hormone receptor 2 L homeolog)
- glra2.S (glycine receptor alpha 2 S homeolog)
- adgra3.S (adhesion G protein-coupled receptor A3 S homeolog)
- crhr1.2.S (corticotropin releasing hormone receptor 1, gene 2 S homeolog)
- fzd5.L (frizzled class receptor 5 L homeolog)
- chrne.L (cholinergic receptor, nicotinic epsilon L homeolog)
- ryk.L (receptor like tyrosine kinase L homeolog)
- cd40.L (CD40 molecule, TNF receptor superfamily member 5 L homeolog)
- gabra6.S (gamma-aminobutyric acid (GABA) A receptor, alpha 6 S homeolog)
- tlr3.L (toll like receptor 3 L homeolog)
- glra3.S (glycine receptor alpha 3 S homeolog)
- fzd3.S (frizzled class receptor 3 S homeolog)
- fzd9.S (frizzled class receptor 9 S homeolog)
- fzd2.S (frizzled class receptor 2 S homeolog)
- gpr157.L (G protein-coupled receptor 157 L homeolog)
- smo.S (smoothened, frizzled class receptor S homeolog)
- fzd1.S (frizzled class receptor 1 S homeolog)
- adgra2.S (adhesion G protein-coupled receptor A2 S homeolog)
- calcrl.L (calcitonin receptor like receptor L homeolog)
- tlr2.S (toll like receptor 2 S homeolog)
- chrnb3.L (cholinergic receptor, nicotinic beta 3 L homeolog)
- crhr1.2.L (corticotropin releasing hormone receptor 1, gene 2 L homeolog)
- calcr.S (calcitonin receptor S homeolog)
- adgrb2.L (adhesion G protein-coupled receptor B2 L homeolog)
- chrna4.S (cholinergic receptor, nicotinic alpha 4 S homeolog)
- gabra5.S (gamma-aminobutyric acid (GABA) A receptor, alpha 5 S homeolog)
- fzd6.S (frizzled class receptor 6 S homeolog)
- crhr1.S (corticotropin releasing hormone receptor 1, gene 1 S homeolog)
- thbd.S (thrombomodulin S homeolog)
- celsr2.L (cadherin EGF LAG seven-pass G-type receptor 2 L homeolog)
- epor.L (erythropoietin receptor L homeolog)
- adgrl2.S (adhesion G protein-coupled receptor L2 S homeolog)
- fzd4.S (frizzled class receptor 4 S homeolog)
- chrna2.L (cholinergic receptor, nicotinic alpha 2 L homeolog)
- plxnb3.S (plexin B3 S homeolog)
- chrna1.L (cholinergic receptor, nicotinic alpha 1 L homeolog)
- htr3a.L (5-hydroxytryptamine (serotonin) receptor 3A, ionotropic L homeolog)
- gabrg2.L (gamma-aminobutyric acid (GABA) A receptor, gamma 2 L homeolog)
- chrna4.L (cholinergic receptor, nicotinic alpha 4 L homeolog)
- gipr.L (gastric inhibitory polypeptide receptor L homeolog)
- gabrr2.L (gamma-aminobutyric acid (GABA) A receptor, rho 2 L homeolog)
- adgrl2.L (adhesion G protein-coupled receptor L2 L homeolog)
- celsr1.S (cadherin EGF LAG seven-pass G-type receptor 1 S homeolog)
- adcyap1r1.S (adenylate cyclase activating polypeptide 1 (pituitary) receptor type I S homeolog)
- XB5799637.L (provisional ortholog of gamma-aminobutyric acid type A receptor subunit pi L homeolog)
- chrna7.S (cholinergic receptor, nicotinic alpha 7 S homeolog)
- adgrg1.L (adhesion G protein-coupled receptor G1 L homeolog)
- fzd5.S (frizzled class receptor 5 S homeolog)
- gabrb3.L (gamma-aminobutyric acid (GABA) A receptor, beta 3 L homeolog)
- fzd10.L (frizzled class receptor 10 L homeolog)
- fas.L (Fas cell surface death receptor L homeolog)

GO term: transmembrane signaling receptor activity
Combining with an extracellular or intracellular signal and transmitting the signal from one side of the membrane to the other to initiate a change in cell activity or state as part of signal transduction.
Identifier: GO:0004888
Synonyms: transmembrane signalling receptor activity
Parent terms: is a signaling receptor activity
Child terms with annotated genes: complement receptor activity (2); cytokine receptor activity (35); G protein-coupled receptor activity (463); olfactory receptor activity (14); netrin receptor activity (4); axon guidance receptor activity (2); glutamate receptor activity (12); hedgehog receptor activity (4); acetylcholine receptor activity (9); nucleotide receptor activity (22); GABA receptor activity (16); semaphorin receptor activity (19); transmembrane receptor protein kinase activity (96); immunoglobulin receptor activity (2); collagen receptor activity (3); Wnt receptor activity (4); mechanoreceptor activity (2)
